TRIM4
Homo sapiens, miEAA, NPInter mature

microRNAs (43):
- hsa-miR-200b-3p
- hsa-miR-15b-3p
- hsa-miR-519c-3p
- hsa-miR-519a-3p
- hsa-miR-1243
- hsa-miR-34b-3p
- hsa-miR-196a-3p
- hsa-miR-448
- hsa-miR-186-3p
- hsa-miR-599
- hsa-miR-518f-3p
- hsa-miR-522-3p
- hsa-miR-3154
- hsa-miR-570-3p
- hsa-miR-200a-3p
- hsa-miR-592
- hsa-miR-298
- hsa-miR-523-3p
- hsa-miR-410-3p
- hsa-miR-518d-3p
- hsa-miR-518e-3p
- hsa-miR-196b-3p
- hsa-miR-30d-3p
- hsa-miR-1238-3p
- hsa-miR-466
- hsa-miR-2278
- hsa-miR-519b-3p
- hsa-miR-3115
- hsa-miR-369-3p
- hsa-miR-30e-3p
- hsa-miR-223-3p
- hsa-miR-526a-5p
- hsa-miR-520c-3p
- hsa-miR-624-3p
- hsa-miR-129-2-3p
- hsa-miR-219a-1-3p
- hsa-miR-1200
- hsa-miR-302a-3p
- hsa-miR-16-1-3p
- hsa-miR-136-3p
- hsa-miR-1278
- hsa-miR-505-3p
- hsa-miR-30a-3p
